Kinase: MUSK (muscle associated receptor tyrosine kinase)
Species: Homo sapiens
Database: KEA3, STRING library
Content: functional partners from STRING

Associated proteins (1302):
A1BG-AS1, ABCC11, ABI1, ABI2, ABI3, ABL1, ABL2, ACCSL, ACHE, ACTL6A, ACTN3, ACVR1B, ADAM22, ADAM30, ADAMTS13, ADRB2, AFAP1, AGRN, AIRE, AK1, AKAP6, AKR1A1, AKR1B1, AKR1B10, AKR1B15,
ALB, ALG1, ALG11, ALG13, ALG14, ALG1L1P, ALG1L2, ALG2, ALK, ALPG, ALPI, ALPP, AMH, AMPH, ANK3, ANKHD1, ANKRD17, ANKRD2, APBB1, APBB2, APC, APC2, APLP2, APOC2, APP,
AQP4, AQP9, ARF1, ARF3, ARF4, ARF5, ARF6, ARFGEF1, ARFGEF2, ARHGAP15, ARHGEF1, ARHGEF4, ARHGEF5, ARL1, ARL10, ARL11, ARL13B, ARL14, ARL15, ARL16, ARL17A, ARL17B, ARL3, ARL4A, ARL4C,
ARL4D, ARL5A, ARL5B, ARL5C, ARL6, ARL8A, ARL8B, ARL9, ARTN, ASB5, ASB9, ASPN, ASZ1, ATAD2B, ATCAY, ATP11A, ATP1A1, ATP1A2, ATP1A3, ATP1A4, ATP1B4, ATP2A1, ATXN2, ATXN2L, AXIN1,
AXIN2, AXL, AZGP1, AZI2, B4GALNT2, BAIAP2L1, BAZ1A, BAZ1B, BAZ2A, BAZ2B, BCHE, BDNF, BEGAIN, BEST4, BGLAP, BGN, BIRC6, BMAL1, BMP1, BMP10, BMP15, BMP2, BMP3, BMP4, BMP5,
BMP6, BMP7, BMP8A, BMP8B, BMPR1A, BPTF, BRD2, BRD3, BRD4, BRDT, BSN, BSX, BTG4, BTRC, BUB1, BUB1B, BUB1B-PAK6, BUB3, C21orf91, C3, C5AR2, C9orf50, C9orf72, CABP5, CACNA1A,
CACNA1B, CACNA1C, CACNA1S, CACNB1, CACNB2, CALM1, CALM3, CAMK1D, CAMK2A, CAMK2B, CAMK2D, CAMK2G, CAP1, CAP2, CAPN3, CASK, CASKIN2, CASP8, CAV3, CBL, CBLB, CBLC, CBR4, CCDC81, CCNA1,
CCNA2, CCNB1, CD19, CD4, CD44, CD59, CDC34, CDC42, CDH1, CDH13, CDH17, CDK5, CDK5R1, CDK5R2, CDKN2A, CDX2, CECR2, CENPB, CERS1, CFL1, CFL2, CFLAR, CHAT, CHKA, CHKB,
CHMP3, CHRD, CHRFAM7A, CHRNA1, CHRNA2, CHRNA4, CHRNA7, CHRNB1, CHRND, CHRNE, CHRNG, CIT, CLASP2, CLIP1, CLIP4, CMYA5, CNKSR2, CNTN1, CNTNAP1, CNTNAP2, COL4A3, COL4A4, COLQ, COQ10A, COQ10B,
CORIN, CORO6, CPLANE2, CPZ, CRB1, CRB2, CRK, CRKL, CSF1R, CSNK2A1, CSNK2A2, CSNK2B, CSPG5, CTNNA1, CTNNB1, CTNND2, CTTN, CXXC4, CYLD, CYTIP, CYTL1, CZIB, DAAM1, DAAM2, DACH2,
DAG1, DCN, DDR2, DDX41, DEFB112, DERL1, DERL2, DERL3, DES, DHRS9, DIRAS1, DIRAS2, DIRAS3, DKK1, DLG1, DLG2, DLG4, DLG5, DMC1, DMD, DMRTC2, DNAJA3, DNAJC10, DNAJC13, DNAJC27,
DNAJC6, DNM1, DNM2, DOCK4, DOK1, DOK2, DOK3, DOK4, DOK5, DOK6, DOK7, DPAGT1, DPP10, DPP6, DPYSL5, DRD2, DSCAM, DSCAML1, DSG1, DSG2, DSG3, DSG4, DSTN, DTNA, DVL1,
DVL2, DVL3, DYSF, EARS2, EEA1, EFNA1, EFNA2, EFNA3, EFNA4, EFNA5, EFNB1, EFNB2, EFNB3, EGF, EGFLAM, EGFR, ELAVL4, EMD, EPHA1, EPHA2, EPHA3, EPHA4, EPHA6, EPHA7, EPHB1,
EPHB2, EPHB6, EPS15, EPS15L1, EPYC, ERAS, ERBB2, ERBB3, ERBB4, ERBIN, ERC1, ERLEC1, ETNK1, ETNK2, ETV6, EYS, FAM174C, FANK1, FARS2, FBLN7, FBN1, FBN2, FBN3, FBXO32, FBXW11,
FGB, FGFR1, FGFR2, FGFR3, FGFR4, FGFRL1, FKBP10, FKBP11, FKBP14, FKBP15, FKBP1A, FKBP1B, FKBP1C, FKBP2, FKBP3, FKBP4, FKBP5, FKBP6, FKBP7, FKBP8, FKBP9, FKTN, FLII, FLRT1, FLT1,
FLT3, FLT4, FMN1, FMNL1, FMR1, FN1, FNTA, FOS, FOXA1, FOXA2, FRAT1, FRAT2, FRMPD2, FRS2, FRS3, FRZB, FST, FUS, FYN, FZD1, FZD10, FZD2, FZD3, FZD4, FZD5,
FZD6, FZD7, FZD8, FZD9, GAB1, GAB4, GAK, GAPDH, GDF1, GDF10, GDF11, GDF15, GDF2, GDF3, GDF5, GDF6, GDF7, GDF9, GDNF, GEM, GFPT1, GFRA3, GIPC1, GIPC2, GLB1,
GLDN, GLRA1, GLRA2, GLRA3, GLRA4, GLRB, GMPPB, GOPC, GPC1, GPC2, GPC3, GPC4, GPC5, GPC6, GPHN, GPN2, GRAP, GRAP2, GRAPL, GRB2, GRHL2, GRIA1, GRID2IP, GRIK5, GRIN1,
GRIP1, GRIP2, GSK3A, GSK3B, GTPBP4, GUCA1C, GUCA2B, GYS1, GYS2, HACE1, HAP1, HAPLN4, HDAC4, HDAC9, HELZ2, HGS, HIPK4, HIVEP3, HLA-DQA1, HLA-DQB1, HLA-DRB1, HMCN2, HMGB2, HNF4A, HNRNPA1,
HNRNPA1L2, HNRNPA2B1, HNRNPA3, HNRNPC, HNRNPH2, HRAS, HSP90AA1, HSP90AB1, HSP90B1, HSPBP1, HSPG2, HTR4, HUNK, HUWE1, IFNE, IGDCC3, IGF1, IGF2, IGFBP7, IGHV3-11, IGHV3-15, IGHV3-43D, IGHV4-38-2, IGLL5, IGLON5,
IGSF9, IGSF9B, IKZF1, IL10, IL16, ILKAP, INHA, INHBA, INHBB, INHBC, INHBE, INPP5B, INPP5D, INPP5E, INPP5J, INPP5K, INPPL1, INS, INS-IGF2, IP6K3, IPMK, IQGAP1, IRS1, IRS2, IRS4,
ITGA5, ITGA8, ITGAL, ITGAV, ITGAX, ITGB2, ITPKA, ITPKB, ITPKC, ITSN1, ITSN2, JAG1, JAG2, JAK2, JRK, JUP, KAT2A, KAT2B, KCNA1, KCNA4, KCNF1, KDM6A, KDM6B, KDR, KIAA1614,
KIF12, KIF15, KIF16B, KIF17, KIF24, KIF25, KIF26A, KIF26B, KIF2A, KIF2B, KIF2C, KIF3A, KIF3B, KIF3C, KIF6, KIF9, KIFC1, KIFC2, KIFC3, KIRREL1, KIRREL2, KIRREL3, KIT, KLHL18, KRAS,
LAMA2, LAMB1, LAMB2, LDB3, LDLR, LEFTY1, LEFTY2, LENG8, LGI1, LGR4, LGR5, LGR6, LMNA, LNX1, LNX2, LOC102724560, LONRF2, LPAR1, LRCH1, LRCH2, LRCH3, LRFN3, LRG1, LRGUK, LRIT1,
LRIT3, LRP2, LRP4, LRP5, LRP5L, LRP6, LRP8, LRRC1, LRRC2, LRRC4, LRRC49, LRRC56, LRRC7, LRRTM4, LRTM2, LSAMP, LURAP1L, LZTS1, MAGI1, MAGI2, MAGI3, MAP2K1, MAP2K2, MAP2K4, MAP2K5,
MAP3K15, MAP3K4, MAP3K5, MAP3K6, MAPK1, MAPK10, MAPK11, MAPK12, MAPK13, MAPK14, MAPK15, MAPK3, MAPK4, MAPK6, MAPK7, MAPK8, MAPK9, MAPKAPK5, MATN2, MATN4, MB, MC1R, MEF2A, MEF2C, MELK,
MET, MGAM, MIB1, MIB2, MNX1, MOG, MPDZ, MPP2, MRAS, MRPL16, MSH2, MSI1, MSI2, MST1R, MSTN, MT-CYB, MT-ND2, MT-ND3, MTM1, MTOR, MYC, MYF5, MYF6, MYH1, MYH11,
MYH13, MYH15, MYH2, MYH3, MYH4, MYH6, MYH7, MYH8, MYL9, MYO1D, MYO1G, MYO6, MYO9A, MYO9B, MYOD1, MYOG, MYSM1, NAP1L5, NARF, NCAM1, NCAM2, NCK1, NCK2, NCOA4, NCS1,
NDN, NDP, NDUFAF8, NDUFB4, NEGR1, NFAT5, NFKB2, NGF, NGFR, NHERF1, NHERF2, NHERF4, NID1, NIM1K, NIPA1, NIPBL, NLGN1, NLGN2, NLGN3, NLGN4X, NLRP13, NME8, NMT1, NODAL, NOTCH1,
NOTCH2, NOTCH2NLA, NOTCH3, NOTUM, NPY1R, NPY4R, NR0B2, NR3C2, NRAS, NRG1, NRP1, NRXN1, NRXN2, NRXN3, NSF, NT5C1A, NTF3, NTF4, NTM, NTRK1, NTRK2, NTRK3, NUMB, NUMBL, NUP214,
NYX, OCRL, ODC1, OGT, OMG, OPCML, OR8D2, OS9, OTOP2, PAG1, PAIP1, PAK1, PAK2, PAK3, PAK4, PAK5, PAPLN, PARD3, PARD3B, PARD6A, PARD6B, PARD6G, PASK, PATJ, PATL2,
PCBD1, PCBD2, PDGFRA, PDGFRB, PDGFRL, PDP1, PDP2, PDPK1, PDZD11, PDZD2, PDZD7, PDZK1, PDZRN3, PDZRN4, PEX12, PEX19, PGGT1B, PHLDB2, PHLPP2, PI4KA, PICK1, PIDD1, PIGA, PIK3C2A, PIK3C2B,
PIK3C2G, PIM1, PIM2, PIM3, PKHD1L1, PKLR, PKM, PLA2G2A, PLA2R1, PLAC8, PLCB1, PLCB2, PLCB3, PLCB4, PLCD1, PLCD3, PLCD4, PLCE1, PLCG1, PLCG2, PLCH1, PLCH2, PLCL1, PLCL2, PLCZ1,
PLEC, PLEK, PLOD3, PLXNA1, PLXNA2, PLXNA3, PLXNA4, PLXNB1, PLXNB2, PLXNB3, PLXNC1, PLXND1, PNMA2, POFUT1, POLM, PP2D1, PPEF1, PPEF2, PPIH, PPM1A, PPM1B, PPM1D, PPM1E, PPM1F, PPM1G,
PPM1K, PPM1L, PPM1N, PPP1CA, PPP1CB, PPP1CC, PPP2CA, PPP2CB, PPP2R3A, PPP2R3B, PPP2R3C, PPP2R5A, PPP2R5B, PPP2R5C, PPP2R5D, PPP2R5E, PPP3CA, PPP3CB, PPP3CC, PPP4C, PPP5C, PPP5D1P, PPP6C, PPTC7, PREPL,
PREX1, PREX2, PRICKLE1, PRICKLE2, PRICKLE3, PRIMA1, PRKAA1, PRKAA2, PRLR, PRSS12, PSMC2, PSTPIP1, PTCH1, PTCH2, PTEN, PTGS2, PTK2, PTK2B, PTK7, PTN, PTPN1, PTPN11, PTPN12, PTPN13, PTPN14,
PTPN18, PTPN2, PTPN20, PTPN21, PTPN22, PTPN23, PTPN3, PTPN4, PTPN5, PTPN6, PTPN7, PTPN9, PTPRA, PTPRB, PTPRC, PTPRD, PTPRE, PTPRF, PTPRG, PTPRH, PTPRJ, PTPRK, PTPRM, PTPRN, PTPRN2,
PTPRO, PTPRQ, PTPRR, PTPRS, PTPRT, PTPRU, PTPRZ1, PTS, PURA, PURB, PXN, PYGM, QDPR, RAB11A, RAB11B, RAB12, RAB14, RAB25, RAB2A, RAB2B, RAB39A, RAB39B, RAB42, RAB4A, RAB4B,
RAB5A, RAB7A, RABGEF1, RABL2A, RABL2B, RAC1, RAC2, RAC3, RAD51, RAD51B, RAD51C, RAD51D, RAF1, RALA, RALB, RAP1A, RAP1B, RAP2A, RAP2B, RAP2C, RAPSN, RASD1, RASD2, RASL10A, RASL10B,
RASL11A, RASL11B, RASL12, RASSF1, RBCK1, RBM15, RBM15B, RBSN, RDH5, REEP5, REM1, REM2, RERG, RERGL, RESP18, RET, RGS1, RGS10, RGS11, RGS12, RGS13, RGS14, RGS16, RGS17, RGS18,
RGS19, RGS2, RGS20, RGS21, RGS3, RGS4, RGS5, RGS6, RGS7, RGS8, RGS9, RHBDL3, RHEB, RHEBL1, RHO, RHOA, RHOB, RHOBTB1, RHOBTB2, RHOBTB3, RHOC, RHOD, RHOF, RHOG, RHOH,
RHOJ, RHOQ, RHOT1, RHOT2, RHOU, RHOV, RIC3, RIN1, RINL, RIT1, RIT2, RND1, RND2, RND3, RNF121, RNF216, RNF31, RNF38, RNF44, ROR1, ROR2, RORA, RPL10, RPL10L, RRAD,
RRAS, RRAS2, RSPO2, RSU1, RTTN, RXFP1, RYK, RYR1, SACM1L, SAMD12, SAMD5, SAMSN1, SASH1, SASH3, SCN4A, SCRIB, SDK1, SDK2, SELENON, SEMA4C, SEMA5A, SFN, SFRP1, SFRP2, SFRP4,
SFRP5, SGCA, SGK2, SGK3, SH2B3, SH2D1A, SH2D1B, SH3PXD2A, SH3PXD2B, SHANK1, SHANK2, SHC1, SHC2, SHC3, SHC4, SIL1, SIX6, SKP1, SLC11A1, SLC11A2, SLC18A3, SLC38A10, SLC5A7, SLF1, SLIT1,
SLIT2, SLIT3, SMAD4, SMAD5, SMAD9, SMN1, SMN2, SMO, SNAP25, SNAPC1, SNTA1, SNTB1, SNTB2, SOD1, SOST, SPATA13, SPOPL, SQSTM1, SRC, SRP19, SSH1, SSH2, SSH3, ST8SIA3, STAT3,
STK11, STK40, STMN1, STXBP1, STXBP2, STYK1, STYX, SV2A, SVEP1, SYN1, SYNE1, SYNE2, SYNE4, SYNJ1, SYNJ2, SYNJ2BP, SYNPO2, SYP, SYT1, SYT2, TAB1, TAF7, TAF7L, TAMALIN, TARS1,
TBKBP1, TCF23, TCF3, TCF7, TCF7L2, TEK, TEPSIN, TG, TGFB1, TGFB2, TGFB3, THSD7A, THSD7B, TIAM1, TIAM2, TIE1, TLR1, TLR2, TLR3, TLR4, TLR5, TLR6, TLX1, TLX3, TMEM169,
TMEM67, TNFRSF1B, TNFRSF25, TNK1, TNKS, TNKS2, TOP1, TP53, TP53RK, TRAF6, TRAF7, TRAP1, TRIB1, TRIB2, TRIB3, TRIM23, TRIM33, TRIM5, TRIM63, TRIO, TRMT9B, TSHR, TSSK1B, TSSK2, TSSK3,
TSSK4, TSSK6, TTN, TXNDC8, TYRO3, UAP1, UAP1L1, UBE2A, UBE2B, UBE2C, UBE2D1, UBE2D2, UBE2D3, UBE2D4, UBE2E1, UBE2E2, UBE2E3, UBE2G1, UBE2I, UBE2J1, UBE2K, UBE2L3, UBE2L6, UBE2N, UBE2O,
UBE2R2, UBE2S, UBE2T, UBE2U, UBE2W, UBE2Z, UCHL1, UCHL3, UCK1, UCK2, UCKL1, UGP2, UHMK1, USH1C, USH2A, USP2, USP32, USP8, UTRN, VAMP1, VAMP2, VAMP4, VANGL1, VANGL2, VAV1,
VAV2, VAV3, VCAN, VLDLR, VPREB1, VPS35, VPS50, VWF, WAS, WASL, WDR64, WEE1, WEE2, WHRN, WIF1, WLS, WNT1, WNT10A, WNT10B, WNT11, WNT16, WNT2, WNT2B, WNT3, WNT3A,
WNT4, WNT5A, WNT5B, WNT6, WNT7A, WNT7B, WNT8A, WNT8B, WNT9A, WNT9B, XPO1, XPR1, XRCC3, YWHAB, YWHAE, YWHAG, YWHAH, YWHAQ, YWHAZ, ZBTB33, ZFYVE1, ZFYVE19, ZNF217, ZNF417, ZNF507,
ZNF618, ZNF622
